# Endocrine Progenitor cell:Pancreas

Organism: Homo sapiens
Source: Enrichr library CellMarker Augmented 2021
Set type: marker genes of a cell type
Resource: http://biocc.hrbmu.edu.cn/CellMarker/

Genes (101):
- PTPRF (protein tyrosine phosphatase receptor type F)
- NAV2 (neuron navigator 2)
- HSPA12A (heat shock protein family A (Hsp70) member 12A)
- CDR2L (cerebellar degeneration related protein 2 like)
- LRRC73 (leucine rich repeat containing 73)
- GPR37 (G protein-coupled receptor 37)
- GNA11 (G protein subunit alpha 11)
- LARP6 (La ribonucleoprotein 6, translational regulator)
- EPN2 (epsin 2)
- TMEM59L (transmembrane protein 59 like)
- CEP170B (centrosomal protein 170B)
- CELSR2 (cadherin EGF LAG seven-pass G-type receptor 2)
- RND3 (Rho family GTPase 3)
- CHST3 (carbohydrate sulfotransferase 3)
- NDRG4 (NDRG family member 4)
- CADM4 (cell adhesion molecule 4)
- MEIS3 (Meis homeobox 3)
- TUBB3 (tubulin beta 3 class III)
- MAP6 (microtubule associated protein 6)
- FAT1 (FAT atypical cadherin 1)
- NCKAP1 (NCK associated protein 1)
- SEZ6L2 (seizure related 6 homolog like 2)
- LIFR (LIF receptor subunit alpha)
- DDR1 (discoidin domain receptor tyrosine kinase 1)
- BCAR1 (BCAR1 scaffold protein, Cas family member)
- DLG5 (discs large MAGUK scaffold protein 5)
- MAP2 (microtubule associated protein 2)
- B4GALNT4 (beta-1,4-N-acetyl-galactosaminyltransferase 4)
- PHYHIP (phytanoyl-CoA 2-hydroxylase interacting protein)
- WFS1 (wolframin ER transmembrane glycoprotein)
- TEAD1 (TEA domain transcription factor 1)
- PCDHAC2 (protocadherin alpha subfamily C, 2)
- SCARA3 (scavenger receptor class A member 3)
- IGSF3 (immunoglobulin superfamily member 3)
- TRIM2 (tripartite motif containing 2)
- SRRM3 (serine/arginine repetitive matrix 3)
- COL4A5 (collagen type IV alpha 5 chain)
- DNER (delta/notch like EGF repeat containing)
- DDAH1 (dimethylarginine dimethylaminohydrolase 1)
- LRP11 (LDL receptor related protein 11)
- NMNAT2 (nicotinamide nucleotide adenylyltransferase 2)
- ANTXR1 (ANTXR cell adhesion molecule 1)
- ARNT2 (aryl hydrocarbon receptor nuclear translocator 2)
- LYPD6 (LY6/PLAUR domain containing 6)
- PTPN21 (protein tyrosine phosphatase non-receptor type 21)
- CASKIN2 (CASK interacting protein 2)
- SH3PXD2B (SH3 and PX domains 2B)
- PCDH1 (protocadherin 1)
- PCDH7 (protocadherin 7)
- SHC3 (SHC adaptor protein 3)
- APP (amyloid beta precursor protein)
- EPB41L1 (erythrocyte membrane protein band 4.1 like 1)
- FHOD3 (formin homology 2 domain containing 3)
- SPTBN2 (spectrin beta, non-erythrocytic 2)
- KCNIP3 (potassium voltage-gated channel interacting protein 3)
- PCDHB10 (protocadherin beta 10)
- MID1 (midline 1)
- CAMSAP2 (calmodulin regulated spectrin associated protein family member 2)
- MAPK8IP1 (mitogen-activated protein kinase 8 interacting protein 1)
- NCS1 (neuronal calcium sensor 1)
- PFN2 (profilin 2)
- SHROOM3 (shroom family member 3)
- CPE (carboxypeptidase E)
- ENAH (ENAH actin regulator)
- MARK1 (microtubule affinity regulating kinase 1)
- EFNB3 (ephrin B3)
- TMEM132A (transmembrane protein 132A)
- LAMA5 (laminin subunit alpha 5)
- NYAP1 (neuronal tyrosine phosphorylated phosphoinositide-3-kinase adaptor 1)
- ARHGAP39 (Rho GTPase activating protein 39)
- EGFR (epidermal growth factor receptor)
- CDC42EP4 (CDC42 effector protein 4)
- TJP1 (tight junction protein 1)
- ADGRB2 (adhesion G protein-coupled receptor B2)
- CTXN1 (cortexin 1)
- TBC1D16 (TBC1 domain family member 16)
- GNG12 (G protein subunit gamma 12)
- NLGN2 (neuroligin 2)
- MAGI1 (membrane associated guanylate kinase, WW and PDZ domain containing 1)
- PLXNB1 (plexin B1)
- SOX9 (SRY-box transcription factor 9)
- GPRC5B (G protein-coupled receptor class C group 5 member B)
- GPC1 (glypican 1)
- CDC42BPB (CDC42 binding protein kinase beta)
- AMOTL2 (angiomotin like 2)
- AGAP1 (ArfGAP with GTPase domain, ankyrin repeat and PH domain 1)
- NUAK1 (NUAK family kinase 1)
- SHROOM2 (shroom family member 2)
- DAB2IP (DAB2 interacting protein)
- LRP4 (LDL receptor related protein 4)
- ARHGEF17 (Rho guanine nucleotide exchange factor 17)
- YAP1 (Yes1 associated transcriptional regulator)
- SCG2 (secretogranin II)
- RBFOX2 (RNA binding fox-1 homolog 2)
- EPB41L4B (erythrocyte membrane protein band 4.1 like 4B)
- SYT7 (synaptotagmin 7)
- CAP2 (cyclase associated actin cytoskeleton regulatory protein 2)
- PTPRU (protein tyrosine phosphatase receptor type U)
- SH3BP4 (SH3 domain binding protein 4)
- SLC4A3 (solute carrier family 4 member 3)
- LIMCH1 (LIM and calponin homology domains 1)
